# KCNH6

Organism: Homo sapiens
Source: miEAA, miRTarBase mature

microRNAs (8):
- hsa-miR-1976
- hsa-miR-4279
- hsa-miR-6727-3p
- hsa-miR-4722-3p
- hsa-miR-1206
- hsa-miR-6747-3p
- hsa-miR-6778-3p
- hsa-miR-2355-5p
